Phenotype: abnormal choroid vasculature morphology
Species: Rattus norvegicus
Database: Rat Genome Database, Mammalian Phenotype annotations
Description: any structural anomaly of the blood vessels of the choroid
Identifier: MP:0006237
Parent terms: is a abnormal optic choroid morphology; is a abnormal eye vasculature morphology

Genes whose perturbation gives this phenotype (1):
- Cd36 (CD36 molecule): PMID:18288886
